Phenotype: abnormally decreased length of intestine
Species: Xenopus laevis
Database: Xenbase phenotype annotations
Description: Abnormal(ly) decreased length of intestine (Temporary definition).
Identifier: XPO:0115397

Genes whose perturbation gives this phenotype (2):
- fzd7.L (frizzled class receptor 7 L homeolog): morpholino injection PMID:23562607
- fzd7.S (frizzled class receptor 7 S homeolog): morpholino injection PMID:23562607
